Organism: Homo sapiens
Source: Enrichr library Rare Diseases GeneRIF ARCHS4 Predictions
Set type: genes associated with a disease
Resource: https://www.ncbi.nlm.nih.gov/gene/about-generif

Genes (200):
DPYSL2, SPTBN1, CTNND2, SPTAN1, ZYG11B, RTN4, KIF1A, MYH10, ZFYVE9, DIP2C, ARHGAP35, ITSN1, APLP1, RBFOX2, AP2B1, SDK1, ADCY1, CASK, SPIRE1, TEAD1, RUFY3, KALRN, FAM171A2, CADM3, ROBO1,
BACE1, NDRG4, DYNLL2, ADGRB2, MAGI1, MAP4K4, DOCK1, SPIN1, PAK3, DPYSL3, KIF5C, B4GALNT4, DCHS1, SEPTIN3, C14orf132, SEPTIN11, NLGN2, NCKAP1, TTC3, NBEA, AFAP1, TMOD2, DOCK3, SNAP91, PFN2,
ZNF532, TCAF1, CTNNA2, SH3PXD2B, ZNF704, CDK5R1, RASAL2, CTIF, SEZ6L2, APP, SGCB, NUAK1, TRIM2, KIF21A, GSK3B, DAB2IP, NCAM1, CACNG7, AKT3, SBK1, PANK3, PTPRS, ZIC1, SACS, KLC1,
AFDN, TJP1, FAM168A, ENAH, NRXN2, MTCL2, WDFY3, TNPO2, LLGL1, BCL9, PJA2, ATCAY, CLIP3, RAB6B, PGAP1, AKAP6, EFNB2, GTF2IP4, XPR1, ST8SIA2, ENC1, PREPL, ENO2, ADGRL1, KIF3C,
SPAG9, ADGRL3, TUBA1A, B3GAT1, EPB41L1, STOX2, MPRIP, CEP170, CDC42BPB, BMPR2, MAP1B, CACNA2D1, GRIA2, MAP4, AGAP1, MARCKSL1, TRIO, PDZD4, PLXNA4, NSG2, TUB, CELF3, LONRF2, CDH2, RIMS3,
FAM168B, TP53BP1, TNKS, CAMSAP1, PTPN11, BASP1, KCNQ2, ARNT2, CORO2B, CAMSAP2, DPYSL5, SYT11, FNBP1L, RAB3C, ATP9A, FAM131B, FAM219A, DLG5, CLASP1, GNB1, POU3F3, VANGL2, DYNC1H1, QKI, NFASC,
DYNC1LI2, MAPT, GNAO1, CSRNP3, ABI2, PNMA2, SCRN1, NYAP1, GDI1, RUSC2, DCLK2, ANK2, KIF1B, USP22, AFF4, NMNAT2, SLC22A17, PAFAH1B1, SV2A, PTPRD, PRRC2B, KIDINS220, KIF5B, CKAP5, UNC13A,
DCLK1, ADGRL2, L1CAM, RP3-403A15.5, MPDZ, SHC3, DBN1, NDFIP1, TENM3, MAP2, NEO1, DCTN1, NRXN1, MEGF8, CBX5, MYEF2, TUBB2B, DST, EXOC6B, ARHGAP21, STXBP1, YWHAG, KCNQ3, CLASP2, CRMP1

Set: Miller-Dieker syndrome
